linoleic acid metabolic process
Canis lupus familiaris, Gene Ontology annotations

The chemical reactions and pathways involving linoleic acid, an unsaturated omega-6 fatty acid that has the molecular formula C18H32O2.

Identifier: GO:0043651
Synonyms: linoleic acid metabolism
Parent terms: is a long-chain fatty acid metabolic process; is a unsaturated fatty acid metabolic process; is a olefinic compound metabolic process
Aspect: biological process
Evidence codes: IBA biological aspect of ancestor; IEA electronic annotation

Genes annotated directly (3):
- ALOX12B (arachidonate 12-lipoxygenase, 12R type): involved in, IBA; IEA
- ALOXE3 (arachidonate lipoxygenase 3): involved in, IBA; IEA
- CYP2J2 (cytochrome P450 family 2 subfamily J member 2): involved in, IEA
